Burkholderia phage BcepMu USA/Summer/2002: curated Gene Ontology annotations
Source: UniProt-GOA
Evidence codes: ISS sequence or structural similarity

host cell cytoplasm (cellular component, GO:0030430)
- BcepMu39 (Tail sheath protein): located in, ISS
- BcepMu34 (Major capsid protein): located in, ISS
